PMC8097933-12885 2021 8233 MOESM1 ESM.docx-0-MYCN MYCN
Homo sapiens, Enrichr library Rummagene transcription factors

Study: PMC8097933
Set type: gene sets mined from supplementary tables of open-access papers
Resource: https://rummagene.com/

Genes (49):
NTRK3, NOTCH4, PDGFRB, NOTCH2, NFKB2, PAK3, NLRP1, PAX5, PARP1, NUMA1, NCOA4, PIK3R2, NUP98, NSD1, PDGFRA, PIK3CA, PIK3C2B, PAX3, PAX8, PIK3R1, PBX1, NUP214, NF1, NFE2L2, NPM1,
NFKB1, PIM1, NBN, MYH11, NOTCH1, NCOA1, PHOX2B, PAX7, PBRM1, NIN, PIK3CG, PDGFB, MYD88, NKX2-1, NF2, PIK3CB, NCOA2, PALB2, PGAP3, PER1, NRAS, PIK3CD, NTRK1, MYH9
